Organism: Homo sapiens
Source: Harmonizome
Statements describing functions of genes distilled from biomedical publications

## pf8
Genes: XRCC5, XRCC6

## pv600e
Genes: BRAF, MEIS1

## nipa
Genes: SKP1, ZC3HC1

## n15
Genes: EGFR, LACRT, PCNA

## mir1513p
Genes: CHL1, MIR151A

## sata
Genes: ESR1, STS

## caldesmon
Genes: CALD1, MAPK1, MAPK3, PAK1, PCSK5, SMTN

## d23
Genes: APP, BDNF, DRD2, DRD3

## s468
Genes: IKBKB, IL1A, IL1B, RELA, TNF

## dubs
Genes: UBB, UBE3A, USP17L2, USP25, USP36, USP7

## phf3
PHD finger protein 3. This gene encodes a member of a PHD finger-containing gene family. This gene may function as a transcription factor and may be involved in glioblastomas development. Alternative splicing results in multiple transcript variants. [provided by RefSeq, Mar 2014] (NCBI Entrez Gene Database, 23469)
Genes: PHF20, PHF3, PTP4A1

## salmon
Genes: CALCR, S100A9, SNRPA1

## gardner
Genes: APC, CTNNB1

## spatacsin
Genes: SNCA, SPG11

## pibf
Genes: KISS1, KISS1R, MMP2, MMP9, PGR, PIBF1

## pack
Genes: ADRB2, C7, CHI3L1, CRP, IFIT5

## mir200s
Genes: CDH1, ZEB1

## cuticular
Genes: CFH, PADI3, S100A3

## pep28
Genes: LDLR, PCSK9

## plagiocephaly
Asymmetric head shape, which is usually a combination of unilateral occipital flattening with ipsilateral frontal prominence, leading to rhomboid cranial shape. (Human Phenotype Ontology, HP_0001357)
Genes: FGFR1, FGFR2, FGFR3

## childbirth
Genes: COMT, DRD4, SLC6A4

## pa1
Genes: BAX, BCL2, KDM6A, KMT2C, PAGR1, PAXIP1

## alfentanil
A member of the class of piperidines that is piperidine having a 2-(4-ethyl-5-oxo-4,5-dihydro-1H-tetrazol-1-yl)ethyl group at the 1-position as well as N-phenylpropanamido- and methoxymethyl groups at the 4-position. (Chemical Entities of Biological Interest Ontology, CHEBI_2569)
Genes: CYP3A4, CYP3A5, OPRM1

## phe29
Genes: PEX19, PEX3

## blastoma
A malignant neoplasm composed of undifferentiated cells. (Experimental Factor Ontology, EFO_0005785)
Genes: DICER1, EGFR, MYCN

## pepo
Genes: C1QA, C1QB, FN1, PLG

## dysphonia
An impairment in the ability to produce voice sounds. (Human Phenotype Ontology, HP_0001618)
Genes: THAP1, TUBB4A

## amer1
APC membrane recruitment protein 1. The protein encoded by this gene upregulates trancriptional activation by the Wilms tumor protein and interacts with many other proteins, including CTNNB1, APC, AXIN1, and AXIN2. Defects in this gene are a cause of osteopathia striata with cranial sclerosis (OSCS). [provided by RefSeq, May 2010] (NCBI Entrez Gene Database, 139285)
Genes: AMER1, ARRB1, ARRB2, LRP6, WNT3A

## mir162
Genes: MIR16-2, MIR30E

## gonadotrophs
Genes: BMP2, FSHB, LHX3, SOX2


Collection: GeneRIF Biological Term Annotations
